Organism: Escherichia coli K-12 MG1655
Source: iModulonDB, dataset precise815
Method: independent component analysis of an RNA expression compendium
Expression variance explained: 1.09%

Member genes:
- codB (b0336): cytosine transporter [Nucleotide transport and metabolism]
- purK (b0522): 5-(carboxyamino)imidazole ribonucleotide synthase [Nucleotide transport and metabolism]
- purE (b0523): N(5)-carboxyaminoimidazole ribonucleotide mutase [Nucleotide transport and metabolism]
- folD (b0529): bifunctional 5,10-methylene-tetrahydrofolate dehydrogenase/ 5,10-methylene-tetrahydrofolate cyclohydrolase [Nucleotide transport and metabolism]
- pyrD (b0945): dihydroorotate dehydrogenase, type 2 [Nucleotide transport and metabolism]
- pyrC (b1062): dihydroorotase [Nucleotide transport and metabolism]
- purB (b1131): adenylosuccinate lyase [Nucleotide transport and metabolism]
- add (b1623): adenosine deaminase [Nucleotide transport and metabolism]
- ydhC (b1660): putative transporter YdhC [Amino acid transport and metabolism]
- ydiJ (b1687): putative FAD-linked oxidoreductase [Energy production and conversion]
- purT (b1849): phosphoribosylglycinamide formyltransferase 2 [Nucleotide transport and metabolism]
- purF (b2312): amidophosphoribosyltransferase [Nucleotide transport and metabolism]
- cvpA (b2313): colicin V production protein [Function unknown]
- purC (b2476): phosphoribosylaminoimidazole-succinocarboxamide synthase [Nucleotide transport and metabolism]
- purM (b2499): phosphoribosylformylglycinamide cyclo-ligase [Nucleotide transport and metabolism]
- purN (b2500): phosphoribosylglycinamide formyltransferase 1 [Nucleotide transport and metabolism]
- purL (b2557): phosphoribosylformylglycinamide synthetase [Nucleotide transport and metabolism]
- xanP (b3654): xanthine:H(+) symporter XanP [Nucleotide transport and metabolism]
- adeP (b3714): adenine:H(+) symporter [Function unknown]
- purD (b4005): phosphoribosylamine--glycine ligase [Nucleotide transport and metabolism]
- purH (b4006): bifunctional AICAR transformylase/IMP cyclohydrolase [Nucleotide transport and metabolism]
- ghxP (b4064): guanine/hypoxanthine transporter GhxP [Function unknown]
- cadC (b4133): DNA-binding transcriptional activator CadC [Transcription]

iModulon: PurR iModulon
Regulator: ppGpp and PurR
Category: Nucleotide Metabolism
Overlap with the known regulon: precision 39%, recall 82%
